# ZNF675 (zinc finger protein 675)

Organism: Homo sapiens
Source: ChEA3 tissue library, urinary
Content: genes co-expressed with the factor in samples of this tissue

Co-expressed genes (300):
ZNF891 ZNF506 ZNF431 SLC25A53 RP11-226E21.4 DELEC1 MTO1 MPV17L C2orf81 ZNF557 ZNF774 RAD51D ZNF674 SIGLEC10 AP5S1 RP11-551L14.4 ZNF765 LRIG2 SSTR2 PCBD2 ZNF383 SMG1P7 TOR1AIP2 GK5 BCAS4
THAP6 DNAL1 ZBTB8B SAR1B DRC8 ZNF273 ZNF549 TCEANC2 FAM221A CABP4 CTD-2245F17.3 MYCBPAP OPRD1 MAPKAPK5 HINFP AGO3 C2orf92 PAAF1 ZNF726 PXMP4 FAM151B SLC60A2 CTCFL CFAP107 GFI1B
AACS CEP43 RP11-44F14.1 CTD-2026D20.3 HNRNPA1P54 ADGRD2 KIN C5AR2 CATSPER2 CHST12 SLC25A16 PCDHGA8 KCNB1 ZNF429 ZNF793 AP4S1 RP11-169L17.3 TAF8 CCDC62 EFCAB11 FBXL20 RPS6KA5 ABCB9 OR7D2 RP11-286N22.8
ZNF445 ZNF829 ZBTB25 ZNF382 RBM28 C12orf76 TMEM236 TYW5 HERC4 FRRS1L SLC35A3 SPP2 CA5A ASB18 ZNF483 NCMAP A1BG SCAI CCDC38 GFOD2 SCAND2P PDE12 SAG RPP14 SBF2
ZNF26 SLC35E3 GTF2IP7 ZNF347 ORC4 LINC02210 ZNF713 PCSK7 COX18 RP11-386I23.1 CSF2RA ZNF70 ZNF814 ZNF766 TCEANC POLR2J3 VPS53 TMEM161B ZNF430 METTL6 TRAPPC2 CLN5 XPNPEP3 ZNF345 ARL17B
ZNF470 TLCD2 C3orf62 PIGL LYRM7 USP8 ARL11 PAPOLG SEPTIN14 ARIH1 RDH13 FAM227A STRC SERPINA10 GABPB2 CA5B CTD-2206N4.4 ZNF568 TVP23C ZNF7 CASP16P CYP1A2 MTPAP ZNF619 TMEM68
RP11-526A4.1 AMD1P4 SLC11A1 PSMG4 ZNF8 DZANK1 AC156455.2 CFAP97D1 DPH6 ZBTB8A P2RX5-TAX1BP3 BMS1P1 BTBD18 KCNK6 HEMK1 RP4-701O16.5 RP11-1016B18.1 RAD9B CTD-2554C21.2 ATP6V0A2 TRIM72 KIR3DX1 TAS2R4 SH2D3A ZNF587
GALR1 ESCO1 HCAR1 AC004813.1 DFFB TSLIG3C IL12RB1 PLA2G2C ZNF19 FCAR SPATA31C1 TRPC5 CATSPERB SLC24A4 TSPAN10 SPN RILPL1 YIPF4 PANO1 RP11-648O15.1 FBXO48 PRR27 DAPK2 MDM4 DRAXIN
IZUMO1 PROX2 VMAC CRX CTD-3006G17.2 MORN3 GOSR1 ZNF397 CDC20B EXOSC6 CIROZ OR51E2 VTI1A KLHL33 TSPAN19 METTL21A ETF1P2 WDR31 HAMP RP11-586D19.1 SPRYD4 GNAI3 TMEM67 YWHAQP5 TPTE2P2
LRCH3 ZNF490 RP11-307A17.2 PLEKHD1 GPR82 METTL2B MRNIP FBXO27 GTF2IRD2 MYO18A POM121L7P AC016712.1 ZNF714 DNAJC24 MITD1 MLANA ZBTB3 FCF1 ZNF264 N4BP2L2 AP006285.1 AP006285.2 SFT2D2 SLC27A5 USP29
AC105339.1 NMUR1 MED28 BEND2 LY9 GP6 CCL16 RP11-52B19.10 AC111200.2 MDS2 INPP5B SLC4A5 MED17 RP11-229P13.2 NLRP12 TAS2R3 AP1M1 ART3 SLC26A8 RP11-849H4.2 IDO2 LRRD1 PTGES3L ECT2L SLC25A45
ZNF169 LETM2 NANOGP1 NCBP3 SPIRE2 NPIPB4 ZNF789 PDE6A CORIN KCNA7 RPS6P20 UFD1 ZNF556 LCN15 TBC1D27P DUSP28 HOATZ CENATAC GRM6 DLEU1 ORAI2 PRAM1 GATAD1 STKLD1 ATP1A4
